Organism: Drosophila melanogaster
Source: Gene Ontology annotations
Aspect: cellular component
Evidence codes: IBA biological aspect of ancestor; IDA direct assay; IEA electronic annotation; IGI genetic interaction; IMP mutant phenotype; IPI physical interaction; ISS sequence or structural similarity; NAS non-traceable author statement

Genes annotated directly (23):
- aly (always early): part of, IEA
- asf1 (anti-silencing factor 1): part of, IDA PMID:17925233
- CoRest (CoRest): part of, IPI with HDAC1 PMID:15306652; IPI with Su(var)3-3 PMID:15306652
- ctp (cut up): part of, NAS PMID:33574069
- ebi (ebi): part of, IGI with Su(H) PMID:16763555; IPI with Smr PMID:16763555; IBA
- HDAC1 (Histone deacetylase 1): part of, IPI with Su(var)3-3 PMID:15306652; IPI with CoRest PMID:15306652
- mip130 (Myb-interacting protein 130): part of, IEA
- mip40 (Myb-interacting protein 40): part of, IEA
- Nelf-A (Negative elongation factor A): part of, ISS
- NELF-B (NELF-B): part of, ISS
- Nelf-E (Negative elongation factor E): part of, IDA PMID:12782658
- nerfin-1 (nervous fingers 1): part of, IBA
- nerfin-2 (nervous fingers 2): part of, IBA
- nxf2 (nuclear RNA export factor 2): part of, IDA PMID:31219034; IDA PMID:31368590; IDA PMID:31570835; NAS PMID:33574069
- Nxt1 (NTF2-related export protein 1): part of, IDA PMID:31219034; IDA PMID:31570835; NAS PMID:33574069
- Panx (Panoramix): part of, IDA PMID:31219034; IDA PMID:31368590; IDA PMID:31570835; NAS PMID:33574069
- Sin3A (Sin3A): part of, IDA PMID:20566628
- Smr (Smrter): part of, IPI with ebi PMID:16763555
- Su(H) (Suppressor of Hairless): part of, IGI with ebi PMID:16763555
- Su(var)3-3 (Suppressor of variegation 3-3): part of, IPI with HDAC1 PMID:15306652; IPI with CoRest PMID:15306652
- TH1 (TH1): part of, IDA PMID:12782658
- ttk (tramtrack): part of, IPI with CoRest PMID:15306652
- Ubx (Ultrabithorax): part of, IMP PMID:2567632

Further genes annotated to more specific terms (15):
Caf1-55, Dp, E2f2, H, lin-52, Mad, Med, mip120, Myb, NC2alpha, NC2beta, Rbf, Rbf2, shn, wuc

GO term: transcription repressor complex
A protein complex that possesses activity that prevents or downregulates transcription.
Identifier: GO:0017053
Synonyms: transcription factor inhibitor complex; transcriptional repressor complex
Parent terms: is a transcription regulator complex
Child terms with annotated genes: RNA polymerase II transcription repressor complex (22)
